Transcription factor: ZNF525 (zinc finger protein 525)
Species: Homo sapiens
Database: ChEA3 tissue library, other lower GI
Content: genes co-expressed with the factor in samples of this tissue

Co-expressed genes (300):
ZNF28, ZNF816, WDR89, CCSAP, CREB1, ZNF845, TMF1, ZNF140, ZNF256, TMEM260, ZNF702P, SYNJ2BP, PEX1, PGGT1B, HYCC2, DPY19L4, ALG10, ZNF322, ERCC8, ROCK1, UBE2Q2P2, EPB41L5, ZNF493, ZNF141, ZNF761,
ZNF417, CTD-2331H12.8, KLRA1P, DENND6A, INO80D, FAM149B1, ZNF549, ZNF468, ZNF564, BCLAF3, ALG10B, IFT70B, IFT70A, MARK1, ADCY10P1, RCAN3, ZNF23, PFN1P2, ZNF137P, ZNF721, ZNF586, RBM12B, C21orf91, ZNF780B, ZNF736,
SNX16, PUS7L, FAM47E, ATOSA, AMD1, ZNF529, HNRNPU, ZNF518A, TM4SF18, OBI1, RP11-1023L17.1, WRN, ANKEF1, THUMPD3, RMDN2, ANKRD6, MFAP3L, NSD3, CSNK1A1, RAB27B, ZNF813, LDHAL6FP, TLCD4-RWDD3, DPY19L2P2, ANKRD18EP,
SHQ1, RP11-504P24.3, CDC14A, CFAP44, ARHGAP42, UHRF2, PPP4R2, SMURF2, TAOK1, SLC35A3, GRIP1, RP5-1021I20.4, VDAC1P8, ZNF14, ZNF808, ARK2N, XX-CR54.1, GTF2H2, ALG1L2, EIF2AK3, DNAJB14, MTAP, PLGLB1, ZNF441, ZNF614,
STK31, ZNF197, AASDHPPT, ZNF44, UTS2B, GNPNAT1, ZDHHC20, DONSON, ERI2, ANKRD20A19P, ARHGAP11B, G2E3, PAXBP1, RPRD1A, MIER3, ZNF708, MFAP3, LL22NC03-80A10.6, MOB1A, ZNF33B, CUL5, CTDSPL2, SPIN4, MOSMO, ORC3,
TEX21P, B4GALT6, RASGRP1, SMG1P2, ZNF443, ZNF823, ZNF17, RRN3P1, CBR4, NPM1P37, RNF2, MAP3K1, GUSBP1, ZNF404, ZNF235, SNX18P3, C2orf69, KANSL1L, ZNF605, OR2C3, ZNF470, API5, RAB11FIP2, OSGEPL1, NAB1,
ZNF595, GRPEL2, ZNF107, ZFP30, ZNF799, MLLT10, FSD1L, NRG4, RNF14, LNX1, TMOD3, RLF, TMEM167A, ZNF737, TAF1A, MTERF1, CDC14B, FNBP1L, ANGEL2, SHLD2, RP11-255H23.2, PPM1B, ZNF780A, CC2D2B, MMAA,
ZNF420, CASP8AP2, ZNF718, CTD-2245F17.3, KLRC4-KLRK1, HIBCH, STRBP, GNRHR, NSUN3, MIS12, ROCK1P1, TTBK2, ZBTB44, ZNF254, STXBP5, ZNF550, NSUN6, METTL15, E2F5, CH17-64J14.4, MORC3, CTD-2083E4.5, ZNF33A, ZNF680, BMS1P22,
ZNF43, ZNF701, GPATCH2L, RXYLT1, FBXO25, RBM26, MTURN, CCDC91, RP5-1173I20.1, ZBTB1, UBE3A, P2RY1, RP11-526A4.1, RICTOR, HERC5, CEPT1, CPEB2, KATNBL1, LRIG2, RPS6KB1, ZNF112, IQCH, STXBP4, ATP5F1AP10, AGK,
TAS2R20, ZNF699, RP11-266K4.1, ZKSCAN7, STX6, CARF, ZNF887P, USP33, ZNF782, GOLGA2P11, SLC30A5, STX17, ZNF571, ACVR2A, ZNF883, CHORDC1, ZNF253, ZNF626, CEP192, UBE2Q2, ZNF816-ZNF321P, AEBP2, RBAK, LMBR1, RP11-815J4.6,
ZNF267, CCT6A3P, THAP9, SEC22B, PTPN4, SMAD1, CFAP47, NPIPB9, RP11-271K11.5, EFCAB13, SLC38A6, SLC25A40, RP11-496H1.1, ZBTB37, RGPD6, GABPA, ZMYM1, SUCLA2, FBXL13, NPAP1, ZNF24, ACBD3, PGM3, ZBTB11, ZNF75D,
IGFL4, UBA6, USP6NL, PTAR1, SMARCAD1, CEP85L, ZNF841, ZNF812P, TASOR, ZNF700, ZBED5, MRPL42, TPTE2P2, GGNBP1, ZFP90, THOC1, ZNF638, ZNF345, BMS1P10, SNX14, RP11-204M4.2, CHML, PDE6C, SCAF11, RNGTT
